Organism: Mus musculus
Source: Alliance of Genome Resources curated wild-type expression
Aspect: anatomical structure

Genes expressed here (4):
- Alk (anaplastic lymphoma kinase): (TS22, immunohistochemistry) PMID:16458083
- Gap43 (growth associated protein 43): (TS17, RNA in situ) PMID:12106019; (TS17, immunohistochemistry) PMID:8078103; 1 more
- Gnao1 (guanine nucleotide binding protein, alpha O): (TS19, immunohistochemistry) PMID:8078103; (TS17, immunohistochemistry) PMID:8078103
- P2rx3 (purinergic receptor P2X, ligand-gated ion channel, 3): (TS17, immunohistochemistry) PMID:12351197

Further genes annotated to more specific terms (25):
- Cbx1 (chromobox 1)
- Crym (crystallin, mu)
- Dnajc6 (DnaJ heat shock protein family (Hsp40) member C6)
- Dner (delta/notch-like EGF repeat containing)
- Efnb1 (ephrin B1)
- Elmo1 (engulfment and cell motility 1)
- Fbln1 (fibulin 1)
- Gabra2 (gamma-aminobutyric acid type A receptor subunit alpha 2)
- Gdf10 (growth differentiation factor 10)
- Map3k12 (mitogen-activated protein kinase kinase kinase 12)
- Mid1 (midline 1)
- Mpdz (multiple PDZ domain crumbs cell polarity complex component)
- Onecut1 (one cut domain, family member 1)
- Oprl1 (opioid receptor-like 1)
- Pcdh20 (protocadherin 20)
- Pitx2 (paired-like homeodomain transcription factor 2)
- Pitx3 (paired-like homeodomain transcription factor 3)
- Rit2 (Ras-like without CAAX 2)
- Sall1 (spalt like transcription factor 1)
- Scrn1 (secernin 1)
- Serpine2 (serine (or cysteine) peptidase inhibitor, clade E, member 2)
- Sorcs2 (sortilin-related VPS10 domain containing receptor 2)
- Uncx (UNC homeobox)
- Washc5 (WASH complex subunit 5)
- Zcchc12 (zinc finger, CCHC domain containing 12)

Structure: diencephalon marginal layer
Identifier: EMAPA:32709
Parent terms: part of diencephalon
Child terms with annotated genes: diencephalon lateral wall marginal layer (26)
